Organism: Mus musculus
Source: Enrichr library MGI Mammalian Phenotype 2017
Set type: genes associated with a phenotype

Genes (12):
Mkks, Gmcl1, Bbs2, Meig1, Bbs7, Bbs4, Arl6, Bbs1, Hook1, Foxj1, Ccdc42, Iqcg

Gene list: MP:0008545 absent sperm flagellum
